Organism: Rattus norvegicus
Source: Gene Ontology annotations
Aspect: molecular function
Evidence codes: IBA biological aspect of ancestor; IC inferred by curator; IDA direct assay; IEA electronic annotation; IMP mutant phenotype; ISO sequence orthology; ISS sequence or structural similarity

Genes annotated directly (15):
- Zhx3 (zinc fingers and homeoboxes 3): enables, IC
- Hbp1 (HMG-box transcription factor 1): enables, IDA (has input NCBI_Gene:653361) PMID:15024088
- Mnx1 (motor neuron and pancreas homeobox 1): enables, IDA PMID:18539116
- Pou3f1 (POU class 3 homeobox 1): enables, IDA PMID:1705013
- Hes2 (hes family bHLH transcription factor 2): enables, IDA PMID:8354270; IMP PMID:8354270
- Purb (purine rich element binding protein B): enables, IDA (has input UniProtKB:Q02566; occurs in cardiac muscle cell) PMID:12933792; ISS; IEA; ISO
- E2f6 (E2F transcription factor 6): contributes to, IEA; ISO | enables, IEA; ISO
- Zbtb10 (zinc finger and BTB domain containing 10): enables, IC; IDA PMID:10075714; IBA
- Cebpb (CCAAT/enhancer binding protein beta): enables, IDA PMID:15308669
- Rest (RE1-silencing transcription factor): enables, IDA PMID:17130167; IBA; IEA; ISO
- Nkx6-1 (NK6 homeobox 1): enables, IDA PMID:15883383
- Max (MYC associated transcriptional regulator X): contributes to, ISO | enables, ISS; ISO
- St18 (ST18 C2H2C-type zinc finger transcription factor): enables, IC
- Hdgf (heparin binding growth factor): enables, IDA PMID:19162039
- Zfp382 (zinc finger protein 382): enables, IDA PMID:11154279

Genes annotated directly: enables, IEA (7):
Ascl4 Foxp3 Hivep1 Klf3 Prox2 Zfp431l10 Zfp939

Genes annotated directly: enables, ISO (118):
- Pax6 (paired box 6)
- Foxr1 (forkhead box R1)
- Zfp263 (zinc finger protein 263)
- Pou5f1 (POU class 5 homeobox 1)
- Snai2 (snail family transcriptional repressor 2)
- Nr1d1 (nuclear receptor subfamily 1, group D, member 1)
- Zkscan3 (zinc finger with KRAB and SCAN domains 3)
- Nkx3-2 (NK3 homeobox 2)
- Hdac5 (histone deacetylase 5)
- Zfp719 (zinc finger protein 719)
- Myc (MYC proto-oncogene, bHLH transcription factor)
- Thap1 (THAP domain containing 1)
- Creb3l1 (cAMP responsive element binding protein 3-like 1)
- Cux2 (cut-like homeobox 2)
- Nr1d2 (nuclear receptor subfamily 1, group D, member 2)
- Ylpm1 (YLP motif containing 1)
- Foxs1 (forkhead box S1)
- Zfp746 (zinc finger protein 746)
- Hoxa2 (homeobox A2)
- Hes3 (hes family bHLH transcription factor 3)
- Zeb2 (zinc finger E-box binding homeobox 2)
- Zbed6 (zinc finger, BED-type containing 6)
- Nanog (Nanog homeobox)
- Tbx18 (T-box transcription factor 18)
- Nfatc4 (nuclear factor of activated T-cells 4)
- Nfatc1 (nuclear factor of activated T-cells 1)
- Irx2 (iroquois homeobox 2)
- Trps1 (transcriptional repressor GATA binding 1)
- Vax2 (ventral anterior homeobox 2)
- Gata3 (GATA binding protein 3)
- Mkx (mohawk homeobox)
- Pura (purine rich element binding protein A)
- Nfil3 (nuclear factor, interleukin 3 regulated)
- Jdp2 (Jun dimerization protein 2)
- Tp53 (tumor protein p53)
- Zfp90 (zinc finger protein 90)
- Prop1 (PROP paired-like homeobox 1)
- Zbtb7a (zinc finger and BTB domain containing 7A)
- Snai3 (snail family transcriptional repressor 3)
- Satb1 (SATB homeobox 1)
- Zfp536 (zinc finger protein 536)
- Erf (Ets2 repressor factor)
- Zbtb18 (zinc finger and BTB domain containing 18)
- Hinfp (histone H4 transcription factor)
- Esx1 (ESX homeobox 1)
- Mlxipl (MLX interacting protein-like)
- Lrrfip1 (LRR binding FLII interacting protein 1)
- Zfp523 (zinc finger protein 523)
- Glis2 (GLIS family zinc finger 2)
- Myef2 (myelin expression factor 2)
- Hsf1 (heat shock transcription factor 1)
- Prdm5 (PR/SET domain 5)
- Nfe2l1 (NFE2 like bZIP transcription factor 1)
- Zbtb20 (zinc finger and BTB domain containing 20)
- Tcf7 (transcription factor 7)
- Lef1 (lymphoid enhancer binding factor 1)
- Batf3 (basic leucine zipper ATF-like transcription factor 3)
- Yy1 (YY1 transcription factor)
- Pitx2 (paired-like homeodomain 2)
- Nr2c1 (nuclear receptor subfamily 2, group C, member 1)
- Srebf2 (sterol regulatory element binding transcription factor 2)
- Bcl6b (BCL6B, transcription repressor)
- Ppard (peroxisome proliferator-activated receptor delta)
- Nr2f6 (nuclear receptor subfamily 2, group F, member 6)
- Irx6 (iroquois homeobox 6)
- Foxd3 (forkhead box D3)
- Deaf1 (DEAF1 transcription factor)
- Zfp239 (zinc finger protein 239)
- Msx1 (msh homeobox 1)
- Nfkb1 (nuclear factor kappa B subunit 1)
- Rela (RELA proto-oncogene, NF-kB subunit)
- Zbtb8a (zinc finger and BTB domain containing 8A)
- Gfi1 (growth factor independent 1 transcriptional repressor)
- Sox13 (SRY-box transcription factor 13)
- Sp2 (Sp2 transcription factor)
- Gli3 (GLI family zinc finger 3)
- Klf16 (KLF transcription factor 16)
- Zbtb21 (zinc finger and BTB domain containing 21)
- Samd11 (sterile alpha motif domain containing 11)
- Hic1 (HIC ZBTB transcriptional repressor 1)
- Gtf2ird1 (GTF2I repeat domain containing 1)
- E2f8 (E2F transcription factor 8)
- Msc (musculin)
- Thap11 (THAP domain containing 11)
- Foxa2 (forkhead box A2)
- Nfx1 (nuclear transcription factor, X-box binding 1)
- Nr3c1 (nuclear receptor subfamily 3, group C, member 1)
- Zfp13 (zinc finger protein 13)
- Nacc2 (NACC family member 2)
- Crem (cAMP responsive element modulator)
- Foxk2 (forkhead box K2)
- Zfp148 (zinc finger protein 148)
- Ctcf (CCCTC-binding factor)
- Prdm2 (PR/SET domain 2)
- Zfp9 (zinc finger protein 9)
- Msx2 (msh homeobox 2)
- Rorc (RAR-related orphan receptor C)
- Hoxb8 (homeo box B8)
- Zfp668 (zinc finger protein 668)
- Atf7 (activating transcription factor 7)
- Klf17 (KLF transcription factor 17)
- Zfhx3 (zinc finger homeobox 3)
- Zfp219 (zinc finger protein 219)
- Eno1 (enolase 1)
- Zeb1 (zinc finger E-box binding homeobox 1)
- Tcf3 (transcription factor 3)
- Nfatc3 (nuclear factor of activated T-cells 3)
- Pou4f1 (POU class 4 homeobox 1)
- Jun (Jun proto-oncogene, AP-1 transcription factor subunit)
- Osr2 (odd-skipped related transcription factor 2)
- Foxq1 (forkhead box Q1)
- Zfp217 (zinc finger protein 217)
- Sox6 (SRY-box transcription factor 6)
- Esrra (estrogen related receptor, alpha)
- Mzf1 (myeloid zinc finger 1)
- Mnt (MAX network transcriptional repressor)
- Pou6f1 (POU class 6 homeobox 1)
- Zbtb4 (zinc finger and BTB domain containing 4)

Genes annotated directly: enables, IBA (19):
- Zbtb37 (zinc finger and BTB domain containing 37)
- Zbtb17 (zinc finger and BTB domain containing 17)
- Zbtb6 (zinc finger and BTB domain containing 6)
- Pparg (peroxisome proliferator-activated receptor gamma)
- Zfp865 (zinc finger protein 865)
- Zfp3 (zinc finger protein 3)
- Zfp688 (zinc finger protein 688)
- Zbtb24 (zinc finger and BTB domain containing 24)
- Tgif2lx2 (TGFB-induced factor homeobox 2-like, X-linked 2)
- Hic2 (HIC ZBTB transcriptional repressor 2)
- Zc3h6 (zinc finger CCCH type containing 6)
- Rsl1 (regulator of sex limited protein 1)
- Zbtb45 (zinc finger and BTB domain containing 45)
- Zfp141 (zinc finger protein 141)
- Zbtb33 (zinc finger and BTB domain containing 33)
- Zfp57 (zinc finger protein 57)
- Zfp619l1 (zinc finger protein 619 like 1)
- Zfp358 (zinc finger protein 358)
- Patz1 (POZ (BTB) and AT hook containing zinc finger 1)

Genes annotated directly: enables, IEA; ISO (97):
Arx, Ascl1, Ascl2, Ascl3, Ascl5, Atf3, Bach1, Bach2, Bcl11a, Cc2d1a, Cc2d1b, Cdx2, Dach1, Dlx4, Dmbx1, E2f7, E4f1, Elk3, En1, Ets2, Etv3, Etv6, Ferd3l, Fezf1, Fezf2,
Foxk1, Foxo1, Foxo3, Glis1, Glis3, Gsc, Gzf1, Hand1, Helt, Hes6, Hey1, Hey2, Heyl, Hhex, Hmx1, Hoxb13, Hoxd9, Ikzf5, Irf8, Irx1, Irx3, Isx, Klf12, Klf8, Mlx,
Mxd1, Neurog3, Nfatc2, Nfe2l3, Nkx6-2, Nkx6-3, Nr2e1, Nr2f1, Nr2f2, Otp, Ovol1, Ovol2, Pou4f2, Prdm1, Prdm12, Prdm16, Prox1, Prrx1, Samd7, Scrt1, Ski, Skil, Smad5, Sox30, Sp3,
Sp5, Spi1, Tbx15, Tbx2, Tbx21, Tbx3, Tcf7l2, Tcfl5, Tfap2c, Tfec, Tgif1, Vax1, Vsx2, Zbtb32, Zfp202, Zfp281, Zfp512b, Zfp652, Zfp692, Zfp800, Zfp92, Znf750

Genes annotated directly: contributes to, ISO (4):
Rab24, Mxi1, Mxd4, Mxd3

Genes annotated directly: enables, IBA; ISO (5):
Kcnip3, Foxp2, Foxp1, Zbtb5, Zbtb2

Genes annotated directly: enables, IBA; IEA; ISO (12):
- Aebp1 (AE binding protein 1)
- Bcl6 (BCL6, transcription repressor)
- Foxp4 (forkhead box P4)
- Hesx1 (HESX homeobox 1)
- Insm1 (INSM transcriptional repressor 1)
- Ppara (peroxisome proliferator activated receptor alpha)
- Snai1 (snail family transcriptional repressor 1)
- Zbtb14 (zinc finger and BTB domain containing 14)
- Zbtb16 (zinc finger and BTB domain containing 16)
- Zbtb46 (zinc finger and BTB domain containing 46)
- Zc3h8 (zinc finger CCCH type containing 8)
- Zgpat (zinc finger CCCH-type and G-patch domain containing)

Genes annotated directly: enables, ISS; ISO (5):
Tfap2a Zfp354c Bhlhe40 Hes5 Bhlhe41

Genes annotated directly: enables, ISS; IEA; ISO (4):
Hes1 Myt1l Pax4 Tcf21

Complexes and other annotated entities (1):
- bZIP transcription factor complex, Cebpa-Ddit3: enables, IDA PMID:8657121

GO term: DNA-binding transcription repressor activity, RNA polymerase II-specific
A DNA-binding transcription factor activity that represses or decreases the transcription of specific gene sets transcribed by RNA polymerase II.
Identifier: GO:0001227
Synonyms: RNA polymerase II transcription regulatory region sequence-specific DNA binding transcription factor activity involved in negative regulation of transcription; transcriptional repressor activity, RNA polymerase II transcription regulatory region sequence-specific DNA binding
Parent terms: is a DNA-binding transcription factor activity, RNA polymerase II-specific; is a DNA-binding transcription repressor activity
